Organism: Mus musculus
Source: MSigDB 2026.2.Mm, GO biological process

Members (59):
Abat, Agtr1a, Agtr2, Aldh2, Atp7a, Chrnb2, Comt, Crhr2, Cyp2d22, Dao, Dbh, Ddc, Drd1, Drd2, Drd4, Ednra, Epas1, Gata3, Gch1, Gnat2, Gpr37, Grin2a, Hand2, Hprt1, Htr1a,
Htr2c, Insm1, Itgam, Kl, Ly6e, Maoa, Maob, Mdga1, Myo5a, Ndufs4, Npr1, Npy, Nr4a2, Nt5dc2, Park7, Pnkd, Pnmt, Prkn, Rnf180, Rtl4, Slc1a1, Slc6a3, Slitrk1, Snca, Sncaip,
Sncb, Spr, Sult1a1, Tacr3, Tgfb2, Th, Tomt, Vhl, Vps35

Gene list: GOBP_CATECHOL_CONTAINING_COMPOUND_METABOLIC_PROCESS
catechol-containing compound metabolic process
Exact source: GO:0009712
